KRT75 (Homo sapiens): relations recorded in curated interaction databases

KRT75 interacts with ABI2 (IntAct/BioGRID) [PMID 32296183]; AIRIM (IntAct/BioGRID) [PMID 32296183]; AMOT (BioGRID) [PMID 32296183]; ANKS1A (BioGRID) [PMID 32296183]; ARMC7 (IntAct/BioGRID) [PMID 32296183]; ASB15 (IntAct/BioGRID) [PMID 32296183]; BCAS2 (IntAct/BioGRID) [PMID 32296183]; BEX2 (IntAct/BioGRID) [PMID 32296183]; BMI1 (IntAct) [PMID 34316702]; C19orf25 (IntAct/BioGRID) [PMID 32296183]; C1orf216 (IntAct/BioGRID) [PMID 32296183]; C2CD6 (IntAct/BioGRID) [PMID 32296183]; CAMK2A (IntAct/BioGRID) [PMID 32296183]; CAND1 (IntAct/BioGRID) [PMID 21145461]; CARD10 (IntAct/BioGRID) [PMID 32296183]; CARD9 (IntAct/BioGRID) [PMID 32296183]; CCDC102B (IntAct/BioGRID) [PMID 32296183]; CCDC197 (IntAct/BioGRID) [PMID 32296183]; CCHCR1 (IntAct/BioGRID) [PMID 32296183]; CDC37 (IntAct/BioGRID) [PMID 32296183]; CDK18 (IntAct/BioGRID) [PMID 32296183]; CDKN2D (IntAct/BioGRID) [PMID 32296183]; CEP57 (IntAct/BioGRID) [PMID 32296183]; CFAP206 (IntAct/BioGRID) [PMID 32296183]; COPS5 (IntAct/BioGRID) [PMID 21145461].
KRT75 interacts with COPS6 (IntAct/BioGRID) [PMID 21145461]; CPNE7 (IntAct/BioGRID) [PMID 32296183]; CRACR2A (IntAct/BioGRID) [PMID 32296183]; CUL1 (IntAct/BioGRID) [PMID 21145461]; CUL2 (IntAct/BioGRID) [PMID 21145461]; CUL3 (IntAct/BioGRID) [PMID 21145461]; CUL4A (IntAct/BioGRID) [PMID 21145461]; CUL4B (IntAct/BioGRID) [PMID 21145461]; CUL5 (IntAct/BioGRID) [PMID 21145461]; CXXC1 (IntAct/BioGRID) [PMID 26496610]; DCUN1D1 (IntAct/BioGRID) [PMID 21145461]; DDX24 (BioGRID) [PMID 35864588]; DES (IntAct/BioGRID) [PMID 32296183]; DHX15 (IntAct/BioGRID) [PMID 32296183]; DMAP1 (IntAct/BioGRID) [PMID 32296183]; DTNBP1 (IntAct/BioGRID) [PMID 32296183]; DYDC1 (IntAct/BioGRID) [PMID 32296183]; EFHC1 (IntAct/BioGRID) [PMID 32296183]; EIF4A3 (BioGRID) [PMID 23084401]; EPM2AIP1 (IntAct/BioGRID) [PMID 32296183]; EPPK1 (BioGRID) [PMID 33961781]; EPS15 (BioGRID) [PMID 19380743]; ESR2 (IntAct) [PMID 25604459]; FBXO17 (IntAct/BioGRID) [PMID 32296183]; FKBP6 (IntAct/BioGRID) [PMID 32296183].
KRT75 interacts with GABARAP (IntAct) [PMID 20562859]; GABARAPL1 (IntAct) [PMID 20562859]; GABARAPL2 (IntAct) [PMID 20562859]; GAN (BioGRID) [PMID 33961781]; GLYCTK (IntAct/BioGRID) [PMID 32296183]; GMCL1 (IntAct/BioGRID) [PMID 32296183]; GOLGA2 (IntAct/BioGRID) [PMID 32296183]; GOLGA6L9 (IntAct/BioGRID) [PMID 32296183]; GPANK1 (IntAct/BioGRID) [PMID 32296183]; HEXIM1 (BioGRID) [PMID 29845934]; HGS (IntAct/BioGRID) [PMID 32296183]; HNRNPF (IntAct/BioGRID) [PMID 32296183]; INCA1 (IntAct/BioGRID) [PMID 32296183]; IQUB (IntAct/BioGRID) [PMID 32296183]; KANK2 (IntAct/BioGRID) [PMID 32296183]; KCTD7 (IntAct/BioGRID) [PMID 32296183]; KIF9 (IntAct/BioGRID) [PMID 32296183]; KIFC3 (IntAct/BioGRID) [PMID 32296183]; KRT13 (IntAct/BioGRID) [PMID 32296183]; KRT15 (IntAct/BioGRID) [PMID 32296183]; KRT19 (IntAct/BioGRID) [PMID 32296183]; KRT20 (IntAct/BioGRID) [PMID 32296183]; KRT24 (IntAct/BioGRID) [PMID 32296183]; KRT25 (IntAct/BioGRID) [PMID 32296183]; KRT26 (IntAct/BioGRID) [PMID 32296183].
KRT75 interacts with KRT27 (IntAct/BioGRID) [PMID 32296183]; KRT3 (IntAct/BioGRID) [PMID 32296183]; KRT31 (IntAct/BioGRID) [PMID 32296183]; KRT33B (IntAct/BioGRID) [PMID 32296183]; KRT34 (IntAct/BioGRID) [PMID 32296183]; KRT35 (IntAct/BioGRID) [PMID 32296183]; KRT36 (IntAct/BioGRID) [PMID 32296183]; KRT37 (IntAct/BioGRID) [PMID 32296183]; KRT38 (IntAct/BioGRID) [PMID 32296183]; KRT40 (IntAct/BioGRID) [PMID 32296183]; KRT76 (IntAct/BioGRID) [PMID 32296183]; LARP7 (BioGRID) [PMID 29845934]; LCA5L (IntAct/BioGRID) [PMID 32296183]; LGR4 (BioGRID) [PMID 24639526]; LIN28A (IntAct) [PMID 34816099]; LMO1 (IntAct/BioGRID) [PMID 32296183]; LMO2 (IntAct/BioGRID) [PMID 32296183]; LMO4 (IntAct/BioGRID) [PMID 32296183]; LONRF1 (IntAct/BioGRID) [PMID 32296183]; MAGOHB (IntAct/BioGRID) [PMID 32296183]; MAP1LC3A (IntAct) [PMID 20562859]; MAP1LC3B (IntAct) [PMID 20562859]; MEPCE (BioGRID) [PMID 29845934]; MID2 (IntAct/BioGRID) [PMID 32296183]; MKRN3 (IntAct/BioGRID) [PMID 32296183].
KRT75 interacts with MNS1 (IntAct/BioGRID) [PMID 32296183]; MTUS2 (IntAct/BioGRID) [PMID 32296183]; MYO15B (BioGRID) [PMID 32296183]; MYOZ3 (IntAct/BioGRID) [PMID 32296183]; NCDN (IntAct/BioGRID) [PMID 32296183]; NDC80 (IntAct/BioGRID) [PMID 32296183]; NEDD8 (IntAct/BioGRID) [PMID 21145461]; NEK6 (IntAct/BioGRID) [PMID 32296183]; NFKBID (IntAct/BioGRID) [PMID 32296183]; NME7 (IntAct/BioGRID) [PMID 32296183]; NUDT21 (IntAct/BioGRID) [PMID 32296183]; NUDT8 (BioGRID) [PMID 33961781]; NUMA1 (BioGRID) [PMID 33961781]; NUP62 (IntAct/BioGRID) [PMID 32296183]; OIP5 (IntAct/BioGRID) [PMID 32296183]; OSGIN1 (IntAct/BioGRID) [PMID 32296183]; PLEKHG4 (IntAct/BioGRID) [PMID 32296183]; PM20D2 (IntAct/BioGRID) [PMID 32296183]; PMPCB (BioGRID) [PMID 33961781]; POLR1C (IntAct/BioGRID) [PMID 32296183]; POLR3C (IntAct/BioGRID) [PMID 32296183]; PRKN (BioGRID) [PMID 35256949]; PRPF8 (BioGRID) [PMID 28515276]; PRPH (IntAct/BioGRID) [PMID 32296183]; RCOR3 (IntAct/BioGRID) [PMID 32296183].
KRT75 interacts with RNF208 (BioGRID) [PMID 31862882]; RSPH14 (IntAct/BioGRID) [PMID 32296183]; SCNM1 (IntAct/BioGRID) [PMID 32296183]; SMARCD1 (IntAct/BioGRID) [PMID 32296183]; SORT1 (IntAct/BioGRID) [PMID 26496610]; SPAG5 (IntAct/BioGRID) [PMID 32296183]; SPTA1 (IntAct/BioGRID) [PMID 32296183]; STX11 (IntAct/BioGRID) [PMID 32296183]; SUFU (IntAct/BioGRID) [PMID 32296183]; TBC1D1 (IntAct/BioGRID) [PMID 32296183]; TCHP (IntAct/BioGRID) [PMID 32296183]; TEKT1 (IntAct/BioGRID) [PMID 32296183]; TEKT4 (IntAct/BioGRID) [PMID 32296183]; TFCP2 (BioGRID) [PMID 31501420]; TJAP1 (IntAct/BioGRID) [PMID 32296183]; TNPO2 (IntAct/BioGRID) [PMID 32296183]; TNPO3 (IntAct/BioGRID) [PMID 32296183]; TRAF1 (IntAct/BioGRID) [PMID 32296183]; TRIM23 (IntAct/BioGRID) [PMID 32296183]; TRIM27 (IntAct/BioGRID) [PMID 32296183]; TRIM54 (IntAct/BioGRID) [PMID 32296183]; TRIML2 (IntAct/BioGRID) [PMID 32296183]; TSG101 (IntAct/BioGRID) [PMID 32296183]; TSSK3 (IntAct/BioGRID) [PMID 32296183]; TXLNA (IntAct/BioGRID) [PMID 32296183].
KRT75 interacts with TXLNB (IntAct/BioGRID) [PMID 32296183]; U2AF1 (IntAct/BioGRID) [PMID 32296183]; USHBP1 (IntAct/BioGRID) [PMID 32296183]; VIM (IntAct/BioGRID) [PMID 32296183]; WASHC1 (BioGRID) [PMID 32296183]; WASHC3 (IntAct/BioGRID) [PMID 32296183]; WWOX (IntAct/BioGRID) [PMID 24550385, 32296183]; XPOT (IntAct/BioGRID) [PMID 32296183]; YAP1 (BioGRID) [PMID 31501420]; ZC4H2 (BioGRID) [PMID 33961781]; ZNF76 (IntAct/BioGRID) [PMID 32296183]; ZWINT (IntAct/BioGRID) [PMID 32296183].